microRNA set: Gimap1
Species: Mus musculus
Database: miEAA, miRTarBase mature

microRNAs (2):
- mmu-miR-669f-3p
- mmu-miR-3470b
